Organism: Sus scrofa
Source: Gene Ontology annotations
Aspect: biological process
Evidence codes: IEA electronic annotation

Genes annotated directly (2):
- AQP8 (aquaporin 8): involved in, IEA
- LPCAT3 (lysophosphatidylcholine acyltransferase 3): involved in, IEA

Further genes annotated to more specific terms (11):
- ABCG4 (ATP binding cassette subfamily G member 4)
- APOE (apolipoprotein E)
- CHLSN (cholesin)
- ERLIN2 (ER lipid raft associated 2)
- FGF1 (fibroblast growth factor 1)
- INSIG1 (insulin induced gene 1)
- MARCHF6 (membrane associated ring-CH-type finger 6)
- PAQR3 (progestin and adipoQ receptor family member 3)
- SCAP (SREBF chaperone)
- SREBF1 (sterol regulatory element binding transcription factor 1)
- SREBF2 (sterol regulatory element binding transcription factor 2)

GO term: regulation of cholesterol biosynthetic process
Any process that modulates the frequency, rate or extent of the chemical reactions and pathways resulting in the formation of cholesterol.
Identifier: GO:0045540
Synonyms: regulation of cholesterol anabolism; regulation of cholesterol biosynthesis; regulation of cholesterol formation; regulation of cholesterol synthesis
Parent terms: is a regulation of cholesterol metabolic process; is a regulation of sterol biosynthetic process; is a regulation of alcohol biosynthetic process
Regulates: regulates cholesterol biosynthetic process
Child terms with annotated genes: negative regulation of cholesterol biosynthetic process (5); positive regulation of cholesterol biosynthetic process (6)
